Organism: Mus musculus
Source: Enrichr library MGI Mammalian Phenotype Level 4 2024
Set type: genes associated with a phenotype
Resource: http://www.informatics.jax.org/

Genes (59):
Apoe, Atp6v1b1, Atp8b1, Bdnf, Bmp7, Cdh23, Col11a1, Dchs1, Dlx5, Ednrb, Emx2, Eya1, Fat4, Fgf10, Fgf3, Fgf9, Fgfr2, Fgfr3, Foxi1, Fuz, Gabra5, Gabrb2, Gabrb3, Hoxa1, Igf1,
Igf1r, Kcne1, Kcnj10, Kcnq1, Kit, Tbx1, Lmx1a, Man2b1, Mctp1, Mitf, Psap, Naglu, Nog, Osbpl2, Otog, Otos, Pax2, Phex, Pou3f4, Pou4f3, Ror1, Scrib, Sec24b, Six1, Slc12a2,
Slc25a13, Slc26a4, Sobp, Tgfb2, Thrb, Tmprss3, Tpo, Vangl2, Zeb1

Gene set: Abnormal Cochlea Morphology MP:0000031
